# Familial Treacher Collins syndrome

Organism: Homo sapiens
Source: Enrichr library Rare Diseases GeneRIF Gene Lists
Set type: genes associated with a disease
Resource: https://www.ncbi.nlm.nih.gov/gene/about-generif

Genes (18):
TSR2 TXNL4A DHODH LMBR1 EVC2 POLR1A ZSWIM6 DNAH5 EFTUD2 EYA1 SALL1 RPS28 SF3B4 OTX2 POLR1D SIX1 TCOF1 SIX6
